# SJSA-1

Organism: Homo sapiens
Source: Harmonizome dataset GDSC Cell Line Gene Expression Profiles
Set type: cell line
Association: gene-cell line associations by differential expression of gene across cell lines
Measurement: gene expression by microarray

High expression (208):
DCTN2, DTX3, MMP11, UBE3B, APPL2, SOX18, PIP4K2C, B4GALNT1, CD248, GLI1, MARS1, TCEA2, DDIT3, SLC26A10P, CPZ, ASB8, PFKM, EFCC1, CDC42EP4, RASL12, NRIP2, TSPAN31, PAMR1, FKRP, PDGFRB,
PCBP3, CTDSP2, AAK1, TSFM, METTL1, TMEM94, LECT2, KANK2, MEGF8, CTIF, DPEP1, SOX30, PCTP, OS9, PTCH1, KERA, MTMR9, ALPL, CD81, CDK4, FBXO38, PCNT, FOXF2, POGLUT2, EEF1AKMT3,
CPM, ABCB9, CMKLR2, PLCB2, SNTG2, KLC2, FBN2, ERCC5, PLEKHO2, COL16A1, SART1, ZNF423, PANK4, CAMTA2, RPS6KB2, FAM53C, SCN9A, SLC15A3, MUS81, NBR2, GFPT2, ANKRD10, GNA11, NIPA2, FOXF1,
ZDHHC14, PLXND1, SLC12A7, NCLN, ATP2B4, MAP3K3, ING1, EMID1, FURIN, SLC36A1, SYNPO2, TMUB2, SEPTIN8, OR10J1, PASK, NECTIN2, PGS1, FOXD2, JAG2, ZBED1, ANGPT2, KLF2, MDM2, TENM2, STK25,
COL13A1, TRIM68, COL11A1, ELSPBP1, IGF2R, LPP, POR, NISCH, PDPN, APPBP2, MRC2, FAM3A, LRRC32, MAPK8IP3, BIN1, ATG12, PLD3, NAP1L4, CSNK1D, SPAG7, SNAI1, XYLT2, DPF2, CTDP1, ARHGEF7,
ELF2, IDE, RCE1, GCG, NFE2L1, TERT, LUM, PPP6R2, AP3M2, NUDT18, GZMK, KLK14, PLEKHG3, RPS6KA2, TLE5, ARHGEF16, CCS, WFDC1, RUNX1T1, CLN8, KLK3, PDLIM4, P2RX1, ACVR2A, TMPRSS5,
GLCE, ZBTB22, DIP2C, PDE4A, VPS39, NRF1, CHMP6, EMILIN1, PLA1A, RGS12, PNPLA3, IGHMBP2, ELMO2, NLGN4Y, SLC26A2, MYL3, RASSF4, GUSB, KIAA0232, COL7A1, KIF13B, TNN, MYL4, LDLR, SIN3B,
IFNAR1, MAPK10, ELF4, CPT1A, BDKRB2, PIEZO1, RBM4B, CPQ, GALNS, TTLL1, ABCB8, EFEMP2, CDX1, IGSF3, ALAS1, RBM5, SCARA3, GANAB, PTCH2, COLEC12, TAS2R7, MEN1, ARHGEF11, TRAFD1, GSDMD,
BMP5, LARGE1, MATN2, ATP13A2, SDC3, SYNC, ZFAND3, LRCH3

Low expression (144):
RPL9, MRPL3, SERBP1, TNK1, TAF1D, TSG101, MED12, GRPEL1, ANKRD49, SDHD, NARS2, PUS7L, PAAF1, RPS25, CDC14A, CASZ1, TFB2M, EFL1, GNL3, TMEM33, CFAP44, MED17, ZNF84, GDPD5, IPO7,
EXPH5, GART, TOB1, DCT, ANAPC1, RRAGA, DLAT, RPL35, RPS3, TXN, PANX1, RAN, PALS2, PITPNM1, ZNF589, SH2D3A, CEP57, ZNF274, RAB11A, SVEP1, RIDA, PCCB, TAF12, RAB3A, CDH6,
AARS1, PVT1, UCK2, UQCRB, NDRG2, ALDH18A1, RPL6, RAP1GAP, PGD, NIF3L1, NPDC1, ERMP1, CRIP2, CHORDC1, TTC9, TAF1A, E2F5, B3GNT2, PPA1, PON1, ZNHIT3, ACADSB, PHF8, MRPS17, LSM5,
SPA17, STOML2, ARCN1, PFDN4, PARD6A, CYP1A2, RPL11, PTGES3, THAP12, ZNF26, SSX3, MTX2, PUM3, CRADD, MRPL19, RPL7A, CDK8, PPP1CC, ALOX5, NDUFB6, NUTF2, RPS3A, ABCE1, RPL30, ARPC3,
TGFB3, ZFHX2, UBC, RPS17, NOCT, FCHSD2, EIF2B1, SRD5A3, EPHA5, VDAC2, SPCS2, UQCRH, SIGMAR1, GIMAP5, ZNF185, NUP37, RPL24, RPS21, ODC1, UCHL5, LRRC8D, ACAT1, ACTR3B, TOMM70, FEZ1,
RPLP0, USP15, NKRF, KMO, RPL8, NACA, RPE, STRAP, DNAJC2, GAL, CCT4, SLC10A1, REEP1, MAPKAPK5, EIF2S1, HNF4A, SLC35F5, BID, MRFAP1L1
